Organism: Mus musculus (genes given as human orthologs)
Source: Harmonizome dataset Allen Brain Atlas Adult Mouse Brain Tissue Gene Expression Profiles
Set type: tissue
Association: gene-tissue associations by differential expression of gene across tissues
Measurement: gene expression by in situ hybridization

High expression (596):
CARF, CLIC4, SMURF2, CSN3, RERG, KIAA0753, GRK5, RIPOR2, GLP1R, TRPC4, MAN1A1, PALMD, FGFBP1, C1QTNF3, SNX5, NMRK2, EPHX2, ZDHHC7, AQP8, TMED7, NXPH2, MYO5B, DIAPH1, TP53, CACNA2D2,
CSNK1G1, COTL1, SLC12A1, PCDHB1, CLEC5A, MFAP3, RHPN1, SLC8A1, ECI1, TWF1, ABCC6, SYT14, CCND2, PARP4, SLC35F1, APOLD1, ANO1, ING2, TPRKB, SCGB3A2, DRC9, EEIG1, SLC10A2, RALYL, ASPM,
GLT6D1, POSTN, UHRF2, CRHR2, DOCK10, TFE3, CUZD1, MSRB3, E2F5, PGAP1, UBALD1, DGKG, TMEM131L, MKRN2OS, PPT1, SNTG1, TPX2, SCARF1, UTS2, VWDE, RNF20, TRIM40, RAB23, ERI1, CHST10,
MET, LZTS1, LMNB1, PLA2G4F, SEMA5A, LPAR6, DOCK4, IDH2, AGO3, C1orf115, IL18RAP, RGS2, MNX1, LIPF, C11orf91, GABRG3, TPO, SOX2, GPRC5A, XKR9, OSBPL11, CCL5, COL25A1, GRTP1, GJB4,
GNAI1, CPNE8, DALRD3, TTC23L, GUF1, PGLS, NHS, KHDRBS1, MYO10, TCEANC, PIANP, C1orf50, HUNK, TCF12, SLC32A1, AK7, MOV10L1, HEY1, MDGA2, TNFSF15, DTL, SH2D6, GALNT16, LRRFIP1, ANKRD17,
LRATD1, PTPDC1, GPR3, AP1M2, PUS3, CIB1, AKAP14, DLG3, DDX18, PLB1, PCDHGB4, MORC1, ADGRE5, DDX50, MID2, NSUN7, PDE3A, REG4, ANO2, XPR1, MRPS11, ZNF280C, ODAD2, ARHGEF28, PEX7,
CXCL14, CDKL3, SP8, IL31RA, ODF1, SERINC5, ENTPD8, CLTRN, CYSLTR2, THBS4, TBK1, STRA13, ITM2C, ZFYVE26, POLK, TRHDE, SLC43A3, SMIM5, NALCN, GPR155, TSPAN4, CLHC1, PPARA, NAB1, ZNF205,
CCDC187, TRIO, SLC22A2, SPG21, QSOX2, FBXO47, RAVER1, NTF3, ADRA2A, ALPL, PSMA8, OCEL1, MZF1, H3C15, PDE9A, PDLIM7, FUT7, SYNJ2BP, GPRASP3, GDPD2, ALCAM, ZBED5, SREBF1, LPAR1, MC3R,
SNX7, CXCL6, LINS1, MOB3B, GFRA1, KCNG3, KLHL21, SLC9B1, CACNA1E, RIBC2, TARBP2, GADD45G, NUDT22, MAK, EOMES, UNC79, CHST6, EPHA3, LTBP1, GRIP1, LTK, AMD1, EFS, ADAM12, PLD5,
BMP2K, ARPC5, ZMYM2, ANKFN1, EZR, COL9A3, SAXO4, EPCAM, PRKCA, SLC44A2, HTR1A, IL4I1, SCP2D1, NMRAL1, REG3A, COA8, CACNG5, MATN2, GABPA, ARID3B, MAP3K1, C11orf96, TRMT1, HEATR1, RIPOR3,
MESP1, P2RX1, UBE2B, TXNDC17, ZIC2, COL15A1, DOCK7, CD164L2, CDKL4, REV3L, CEMIP2, SYT4, TFPI2, NR0B2, KANK1, MUSK, FRMPD4, CHD1, TGFB2, SFT2D1, PLCE1, DCSTAMP, PIDD1, RARRES2, ADH1C,
EFNA4, FAIM, SMNDC1, POLR1D, PLOD1, C5, NUP205, ASTL, CSRNP3, REST, KCNJ2, SST, PTPN1, U2SURP, FBXO48, CDH8, ZNF521, PNRC2, SRSF1, TTLL8, ISG20L2, IGDCC3, PTPRS, EDN1, RBM3,
ARHGAP25, PLCH1, CST6, RHBDL3, C20orf96, GKN1, C12orf60, GSTM2, TREM2, CRK, DBN1, PCNX3, SLC37A1, FLNA, RABIF, GPALPP1, NXPH1, PIP5K1B, GAD1, DLX6, TAAR6, FAR1, PTPN2, ANKRD39, RNPEP,
LMAN1L, SH3TC2, UNC45B, CNMD, ECEL1, HACD4, ZDHHC17, FAM3B, RNASEL, PDGFC, MRPL50, TRAPPC3L, CLEC18B, INSRR, LSM10, CXCR4, SF3B2, PCNA, CENPO, SCN5A, PRC1, CFAP126, PNOC, CPSF6, FRMD8,
FNDC9, LRRC36, ZNF595, SYT7, USF1, MYF5, GNAL, STAG2, EFHC1, WHRN, PTPN11, MSH3, NKAPD1, GNRH1, GANAB, FGD5, MCTP1, SPNS2, TJAP1, CFAP44, ENPP4, TIPE1, HMGN1, STARD5, CCNYL1,
CFAP20, ZNF711, EGR4, H2AC4, ZIC5, OTX1, PTPRH, CHST2, GALNT13, USP18, NECAB2, PYY, SIRT7, FBXL13, CASD1, GTF2H3, SCN3A, CAVIN4, ELFN1, TSKU, HOMER2, RGS20, DDR2, PITPNM3, YLPM1,
STYXL2, GAL3ST2, SPATA18, DUSP2, COL11A2, PRKG2, MGA, TTC21A, CDH11, SNX33, RRM2, RNF183, SCN3B, NDNF, IQCF1, DNAAF3, GALNT2, MON1B, NARS2, TRIM45, CHMP1B, NEURL1, USP19, MAT2A, ACVRL1,
OR51I2, TATDN3, ID4, ATG9B, COL23A1, PTCHD1, TRANK1, CHKA, YTHDC1, GPR153, RBFOX2, BCOR, PRF1, GBX1, SULF2, ZWILCH, GDF5, MFGE8, STPG4, TM4SF20, LARGE2, WDR43, HNRNPU, ASCL1, SLC17A9,
ALX3, PRDM1, TKTL1, FZD7, CD274, NXN, PCDHA13, KCNK15, LY6H, OPHN1, POLD1, TAP2, SRD5A2, AJAP1, TMEM212, AASS, HS3ST2, KCNIP2, CCDC157, ACVR1C, CEP89, DXO, PPP1R14C, BBS1, PABPN1,
HPS1, MAU2, LATS2, PTPN5, SGIP1, AP1G2, WTIP, N4BP3, MARS2, DLG2, SCRT2, ASB11, PPTC7, TEKT3, CXCR3, PLEKHH2, CTPS1, ADGRB3, PPIL6, NAAA, DEF8, EML3, SH2D5, SERAC1, PDLIM5,
RBM45, RNF145, ADAM10, AADACL4, DGKB, UPB1, TRAF3IP2, SSH1, ZSWIM6, USP37, MDC1, HDGFL3, ADCY5, ARMC10, AMBP, LMOD3, UGT8, C1D, HS6ST2, DLX2, ATP2B4, UCHL3, PIERCE1, NSG2, WDCP,
CACNG8, CFAP95, IVNS1ABP, CDHR4, TYK2, CYLD, GPR6, VSIR, MAPK15, RLN1, POLR1F, TCF3, GHR, LGALS12, UBE2U, FGF3, VSIG2, SERPINI2, TBL1X, CHRNA2, ZDHHC11, DYNLT5, NIPSNAP2, EBF3, RIC8B,
CCDC146, GPR88, BRDT, FIGLA, BAK1, TMEM126A, HES1, SLC22A17, INAVA, NCOA5, CCDC78, PNPLA5, MRTFA, GAD2, GPR17, ZNF471, B2M, SNAPC4, VAX1, PPP6C, HEBP2, LCA5, ETFBKMT, ZIC1, SLC15A4,
GPRIN3, NRP2, DNAH2, MAP3K19, AP2A1, SBF2, WNT16, CNTN3, ACTR3, FKBP1A, TSPAN7, TRAF1, CFAP141, CYTH2, HEXB, EMC2, F5, GOT1L1, STK26, KPNA2, PRKCD

Low expression (523):
DEF6, MRGPRX2, AOAH, CTRB2, RIGI, LRRC75B, NAPSA, FAAP24, CDK5, ACAP1, CCDC63, CSRP3, RWDD3, SI, OPA3, GPR157, TEN1, UBAC1, OBSCN, CCDC8, RTN2, UTS2R, TKTL2, NUFIP2, CDK20,
ACP3, TAS2R39, LYRM1, PROSER1, LMX1A, SIRT5, HMGCLL1, VSIG1, RBAK, HPS6, MOB1B, RND1, CIAPIN1, HORMAD2, CSRNP1, NDUFB3, GPR174, CFAP119, ZBP1, ACTL7A, HSPB6, PEX10, GFRA4, COMMD9, UNC119,
MRGPRX1, EIF2AK1, MUCL3, BFAR, SAMM50, ATP6V1B1, SPZ1, APOC4, IRAK4, RAP1GAP2, TTN, FBXL8, PRPF8, MRPS25, EDN2, GNA12, MYBPH, PRSS33, SASH3, PRMT7, TXNL4B, GREB1, ANKRD9, ZFAND1, GGCT,
TTC24, TNFRSF18, TMEM150B, FSD2, KCNRG, CDH1, SELE, MYH3, SLC39A8, TMEM14C, ROMO1, SLC27A5, EPHA2, NKAPL, BRAT1, CLTA, CCDC22, C1orf116, GIMAP1-GIMAP5, CDK2AP1, RSRC1, GCM1, SCN1B, PRRG2, TIMM8A,
DTX3L, FZD9, HAUS8, HYAL2, GAS2, LYPLA2, RPS6KA6, FBXL9P, RXFP4, SOX21, CCDC68, LIN28A, ALKBH2, CCDC102A, PRR14L, ZFHX4, GARIN2, MARCHF1, MRPS18B, ADAM33, REN, BCO1, PRELID2, MKNK2, GINS4,
ZNF106, PARP16, STK35, LRRN4CL, WASHC4, KIF26B, DQX1, TRAPPC1, ARMC7, TTBK1, FNIP2, SPP2, OR51F2, RNF170, ZNF354C, EARS2, ITPRID1, BCL9L, ANAPC1, ZNF606, HOXD12, USH2A, LYSET, IKBKB, FES,
FAT1, DHTKD1, RASSF1, SPIRE2, IP6K3, MRGPRF, CCR7, KLHL1, POMT1, HLCS, CYTL1, HOXC13, LKAAEAR1, FAM171A2, ANAPC11, SCEL, ZSCAN30, NKAP, DFFA, MRPL51, AP4B1, TMEM147, GNAZ, IDI1, ABCF1,
NUDT17, MON1A, ZNF18, ICE2, CLN8, HAL, DPY19L2, FDXACB1, FMC1, STAB2, TSGA10IP, HSPB2, COLGALT2, SMIM19, METTL6, GPS2, SPDYA, SCX, SLC25A53, NLRP10, RPL27, G6PC2, B9D2, PRR5, TRMO,
C1RL, XAF1, NKAIN1, FRMPD1, KRT6B, CYP4F2, B3GALT4, PMM1, YWHAH, NEU2, TP63, OPTN, CRIPT, KRT34, ZCCHC2, TXNDC15, LNX1, EXTL2, XK, F9, COQ10A, IL2RG, SKAP2, MAST4, MYPN,
UCK2, TERB1, RASSF5, AP4E1, BATF3, DSE, ADPGK, NCAPH2, CAD, TFDP2, KRT27, ADGRG2, OAS3, C1orf198, PSMD10, CASP16P, NOBOX, PAX4, FKBP7, SEC11C, HMOX2, TGM6, YRDC, FBXO40, PKLR,
RFX6, SIRT3, METRNL, WDR44, ARSA, NUMA1, PLEK2, BCHE, WNT10B, OTOP2, SCGB1A1, SNPH, SMCR8, HNRNPH2, UNC119B, C2CD3, LYSMD2, ZFAND4, FAM199X, SYT15, FSTL3, ASPRV1, TIMM17B, ESPNL, SDSL,
CCDC127, DRAM2, LPIN3, PCP2, MYO5A, ASB13, GMDS, PDZK1, TMEM45B, NKRF, TAX1BP1, LRRC39, ZBTB24, PBX1, PFKFB1, STAP2, CAPN3, MRPS24, STX1B, SNAP23, VPS18, ARHGAP24, PRODH2, CRISP1, HDHD2,
ARL4C, TTC4, MECP2, BFSP1, ARRDC2, FAM228A, TMEM60, ZNF777, HAS3, SLC29A2, CENPL, STXBP1, NOP53, ABCD2, MTF1, NCK1, LRRC49, LETM1, SYNRG, CHCHD7, NUP42, BCL7B, SYCN, MST1R, SPRY1,
POGLUT1, AP3S2, KRT80, SLC38A7, CYREN, ASPG, CALU, MPZ, HELQ, YPEL5, SALL2, EDF1, TMPRSS5, PLAC8L1, TFB1M, CAVIN2, GCGR, GPR61, SEPTIN1, APOA4, FANCA, SLC2A3, VWC2, CSNK2B, ICAM4,
FCGBP, TTC33, TBC1D32, SNAP91, CLEC12B, THNSL1, PRPH, OGG1, TSPAN12, INTS9, IRF9, SEPTIN9, COASY, MLEC, TMEM221, RNF130, ALLC, DTX2, DENR, DDX56, IFNG, TNFSF12, ACSM3, MYORG, PARP14,
PGAP6, TSEN2, NXPE3, POLRMT, RBKS, ATP4A, ZC3HC1, PIGO, AIMP1, EI24, MIEF1, EFHD2, TMEM45A, OLR1, TBC1D10B, GPR87, CETN1, ASGR1, CYP2S1, DCPS, KATNIP, RBM8A, AAAS, PCBD1, TBXAS1,
RAB9B, TXK, FOXI2, SPEF2, TLE6, RBM46, CHCHD5, GIMAP6, OR11A1, GLIS2, CIAO3, JMJD4, KIF3B, ALKBH5, ZCWPW2, CTBS, UBASH3B, RPE65, RGS18, NR6A1, PCTP, CBY2, HAGH, MMP19, SSTR3,
LRRN4, KLB, STUB1, ANKS6, MOB2, ADM, SHISAL2B, CRYGS, MAGEA10, RARA, SLC16A12, SOAT2, GNG3, GLE1, MGARP, PTGIS, CBFA2T2, SLC9A8, POLE3, MCC, RNF112, CLASP1, ABLIM2, UBE2F, TLX3,
FILIP1L, KCNC4, ZZEF1, REEP6, TTI2, ANKIB1, TAMM41, DNAJC25, OVCH2, WARS2, ITSN2, ERBB2, LRRC32, NAA10, OAZ3, CYB561A3, ZNF770, TTC9C, FNDC10, FUT1, ZC3HAV1, AZIN2, C2orf68, INPP5D, NKPD1,
DOCK9, FAM168B, BPIFB1, MCOLN1, INPP5E, GNB5, RTP2, GLS2, RTBDN, AGAP1, CCT8, EEA1, BCL2L13, BCL2L14, DCK, MARCHF2, COX6B2, WASHC5, PRAM1, GNAT1, IFIT2, TEX2, HYLS1, RBFA, SVIL,
MRPL52, ZBTB18, CSNK1D, CD40, DDI2, TTF2, HEYL, GPR68, CST9L, CNTF, KRT31, GPR119, EID2, IKZF5, MTA3, RAD1, DCP2, GNPDA1, PI15, NUDT9, GAL3ST4, SLC35F6, GHSR

Gene list: striatal septum
